Organism: Bos taurus
Source: Gene Ontology annotations
Aspect: molecular function
Evidence codes: IEA electronic annotation

Genes annotated directly (3):
- ADARB2 (adenosine deaminase RNA specific B2 (inactive)): enables, IEA
- LOC100139670 (interferon-induced protein with tetratricopeptide repeats 1): enables, IEA
- STAT3 (signal transducer and activator of transcription 3): enables, IEA

GO term: RNA sequestering activity
Binding to a specific RNA molecule to prevent it from interacting with other partners or to inhibit its localization to the area of the cell or complex where it is active.
Identifier: GO:0140610
Parent terms: is a molecular sequestering activity
